TNNI2 (Homo sapiens): relations recorded in curated interaction databases

TNNI2 interacts with ACTB (HPRD) [PMID 7103951]; AIRIM (IntAct/BioGRID) [PMID 32296183]; CALM1 (HPRD) [PMID 6847627]; CALM2 (HPRD) [PMID 6847627]; CALM3 (HPRD) [PMID 6847627]; CTNNA3 (IntAct/BioGRID) [PMID 32296183]; DCAF11 (IntAct/BioGRID) [PMID 32296183]; EFCAB2 (IntAct/BioGRID) [PMID 32296183]; ESRRA (BIND/IntAct/BioGRID) [PMID 15604093, 32296183]; ESRRG (IntAct/BioGRID) [PMID 32296183]; HNF4G (BIND/BioGRID) [PMID 15604093]; KLHL21 (IntAct/BioGRID) [PMID 28514442, 33961781]; LATS1 (BioGRID) [PMID 33961781]; LIMCH1 (BioGRID) [PMID 33961781]; MECOM (BioGRID) [PMID 33961781]; MNS1 (IntAct/BioGRID) [PMID 32296183]; NME7 (IntAct/BioGRID) [PMID 32296183]; NUCB2 (IntAct/BioGRID) [PMID 28514442, 33961781]; PKD2L1 (HPRD) [PMID 12809519]; PSMC5 (IntAct/BioGRID) [PMID 32296183]; RFTN2 (IntAct/BioGRID) [PMID 28514442, 33961781]; RORB (BIND/BioGRID) [PMID 15604093]; SIRT1 (IntAct/BioGRID) [PMID 28514442]; SMURF2 (IntAct) [PMID 18157088]; TLE1 (IntAct/BioGRID) [PMID 28514442].
TNNI2 interacts with TLE4 (IntAct/BioGRID) [PMID 28514442, 33961781]; TNNC1 (IntAct/BioGRID/HPRD) [PMID 7103951, 24333682, 33961781]; TNNC2 (HPRD) [PMID 9560191]; TNNT1 (IntAct/BioGRID/HPRD) [PMID 9724539, 32296183]; TNNT3 (HPRD) [PMID 8987992]; TRIM55 (BIND/BioGRID) [PMID 15967462, 18157088]; TRIM63 (IntAct/BioGRID) [PMID 15967462, 18157088]; UBE2M (BioGRID) [PMID 33961781]; UPF2 (BioGRID) [PMID 15231747]; ZRANB1 (BioGRID) [PMID 35944360].